WNT2B (Homo sapiens): relations recorded in MSigDB transcription factor motif sets

WNT2B has its expression controlled by FOXF2; FOXO1; GATA1; HAND1; MECOM; MYOD1; REPIN1; SP1; TCF12; TCF3; TFAP4; ZBTB18; ZEB1.